# sphinganine biosynthetic process (GO:0046511)

Organism: Mus musculus
Source: miEAA, GO Annotations indirect mature

microRNAs (1):
mmu-miR-15a-5p
